Organism: Homo sapiens
Source: Probes & Drugs

Targets (18):
- GABRB3 (gamma-aminobutyric acid type A receptor subunit beta3): biochemical pActivity 5.34
- GABRA5 (gamma-aminobutyric acid type A receptor subunit alpha5): biochemical pActivity 5.34
- GABRE (gamma-aminobutyric acid type A receptor subunit epsilon): biochemical pActivity 5.34
- GABRB2 (gamma-aminobutyric acid type A receptor subunit beta2): biochemical pActivity 5.34
- SLC6A3 (solute carrier family 6 member 3): biochemical pActivity 5.79
- GABRP (gamma-aminobutyric acid type A receptor subunit pi): biochemical pActivity 5.34
- GABRA2 (gamma-aminobutyric acid type A receptor subunit alpha2): biochemical pActivity 5.34
- GABRB1 (gamma-aminobutyric acid type A receptor subunit beta1): biochemical pActivity 5.34
- GABRA4 (gamma-aminobutyric acid type A receptor subunit alpha4): biochemical pActivity 5.34
- GABRD (gamma-aminobutyric acid type A receptor subunit delta): biochemical pActivity 5.34
- GABRG3 (gamma-aminobutyric acid type A receptor subunit gamma3): biochemical pActivity 5.34
- GABRA3 (gamma-aminobutyric acid type A receptor subunit alpha3): biochemical pActivity 5.34
- GABRQ (gamma-aminobutyric acid type A receptor subunit theta): biochemical pActivity 5.34
- GABRG1 (gamma-aminobutyric acid type A receptor subunit gamma1): biochemical pActivity 5.34
- GABRA1 (gamma-aminobutyric acid type A receptor subunit alpha1): biochemical pActivity 5.34
- GABRG2 (gamma-aminobutyric acid type A receptor subunit gamma2): biochemical pActivity 5.34
- GABRA6 (gamma-aminobutyric acid type A receptor subunit alpha6): biochemical pActivity 5.34
- METAP2 (methionyl aminopeptidase 2): inhibitor; biochemical pActivity 7.9; cellular pActivity 8.06

Compound: TP-004
